Organism: Mus musculus
Source: singleCellBase
Tissue: Intestine

Markers, PMID 32268097 (3):
- Mcm6 (minichromosome maintenance complex component 6)
- Ccne1 (cyclin E1)
- Emb (embigin)

Markers, PMID 32268097 (3):
Cenpa, Ccnb2, Emb

Markers, PMID 32268097 (1):
- Emb (embigin)

Markers, PMID 32268097 (2):
Emb, F11r

Markers, PMID 32268097 (5):
- Cd24a (CD24a antigen)
- Emb (embigin)
- F11r (F11 receptor)
- Plet1 (placenta expressed transcript 1)
- Clec4d (C-type lectin domain family 4, member d)

Markers, PMID 32268097 (1):
Tspan10

Cell type: Dendritic cells, Intestine
Subtypes: SP LysoDCs in G1/S; SP LysoDCs in G2/M; SP LysoDCs; DP LysoDCs; TP LysoDCs; TN LysoDCs
Papers: Differentiation Paths of Peyer Patch LysoDCs Are Linked to Sampling Site Positioning, Migration, and T Cell Priming
